Organism: Homo sapiens
Source: GenCC gene-disease validity submissions

Genes (1):
- TFAM (transcription factor A, mitochondrial): limited (autosomal recessive, Ambry Genetics); limited (autosomal recessive, Labcorp Genetics (formerly Invitae)) PMID:27448789 PMID:34647195; strong (autosomal recessive, PanelApp Australia) PMID:9500544 PMID:27448789

Disease: mitochondrial DNA depletion syndrome 15 (hepatocerebral type)
Identifier: MONDO:0014943
